Organism: Mus musculus
Source: Gene Ontology annotations
Aspect: molecular function
Evidence codes: IBA biological aspect of ancestor; IDA direct assay; IEA electronic annotation; IGI genetic interaction; IMP mutant phenotype; IPI physical interaction; ISO sequence orthology; ISS sequence or structural similarity; TAS traceable author statement

Genes annotated directly (15):
- Irs2 (insulin receptor substrate 2): enables, IDA (part of insulin receptor signaling pathway) PMID:7534300; IBA; IEA
- Sh2b3 (SH2B adaptor protein 3): enables, IBA
- Shc1 (src homology 2 domain-containing transforming protein C1): enables, IDA (part of insulin-like growth factor receptor signaling pathway; directly positively regulates guanyl-nucleotide exchange factor adaptor activity) PMID:12483226; IDA PMID:7799946; IMP (part of insulin receptor signaling pathway) PMID:17264162
- Grb2 (growth factor receptor bound protein 2): enables, IGI with Gab1 (part of epidermal growth factor receptor signaling pathway; occurs in cell cortex; has input Gab1) PMID:17881575; ISO (part of ERBB2-ERBB3 signaling pathway; directly positively regulates guanyl-nucleotide exchange factor activity) PMID:11173924
- Sh2d3c (SH2 domain containing 3C): enables, TAS PMID:10542222
- Irs1 (insulin receptor substrate 1): enables, IMP PMID:11784871; IDA (part of insulin-like growth factor receptor signaling pathway) PMID:12483226; IDA (part of insulin receptor signaling pathway; directly positively regulates guanyl-nucleotide exchange factor adaptor activity) PMID:8649419; IBA; 3 more
- Stap1 (signal transducing adaptor family member 1): enables, IDA PMID:19100238
- Frs3 (fibroblast growth factor receptor substrate 3): enables, IBA
- Irs4 (insulin receptor substrate 4): enables, IBA; IEA
- Sh2b2 (SH2B adaptor protein 2): enables, IDA PMID:10196204; IBA
- Dok2 (docking protein 2): enables, IPI with Lyn (has input Lyn) PMID:10428862; IBA
- Gab2 (growth factor receptor bound protein 2-associated protein 2): enables, ISS; IBA; ISO
- Tradd (TNFRSF1A-associated via death domain): enables, IBA; IEA; ISO
- Sh2b1 (SH2B adaptor protein 1): enables, IBA
- Frs2 (fibroblast growth factor receptor substrate 2): enables, IDA PMID:9182757; IBA

GO term: transmembrane receptor protein tyrosine kinase adaptor activity
The binding activity of a molecule that brings together a transmembrane receptor protein tyrosine kinase and one or more other molecules, permitting them to function in a coordinated way.
Identifier: GO:0005068
Synonyms: transmembrane receptor protein tyrosine kinase adaptor protein activity
Parent terms: is a signaling receptor complex adaptor activity; is a receptor tyrosine kinase binding
